GO term: alpha9-beta1 integrin-ADAM8 complex
Species: Gallus gallus
Database: Gene Ontology annotations
Description: A protein complex that consists of an alpha9-beta1 integrin complex bound to the transmembrane metallopeptidase ADAM8.
Identifier: GO:0071133
Parent terms: is a plasma membrane protein complex
Aspect: cellular component
Evidence codes: IEA electronic annotation

Genes annotated directly (1):
- ITGB1 (integrin subunit beta 1): part of, IEA
